Organism: Homo sapiens
Source: Enrichr library Enrichr Users Contributed Lists 2020
Set type: gene lists contributed by users
Resource: https://maayanlab.cloud/Enrichr

Genes (149):
CYP2C18, CCNA2, SLMAP, CTSF, POSTN, VCAM1, KCNJ10, AKR1B15, AKR1B10, SST, GSTT1, GHRH, GRB2, BCOR, NPR3, PTN, PML, KEAP1, FGF3, BDKRB2, GLO1, HCAR3, GAPDH, HS6ST3, ANXA2P2,
PPM1D, CARM1, GDNF, ZNRF1, CLDN1, TNFSF15, CX3CL1, NUTF2, GGTLC1, CAPN10, RBFOX1, PLXDC2, FUCA1, FAAH, TXN2, FLT4, RS1, CASP3, ARHGAP22, ANXA2, ABCA4, SDC1, SUV39H2, SMPD1, PECAM1,
ERCC1, VTN, GGT1, CD34, BDKRB1, NME2P1, VIP, OCLN, ERCC4, GGT3P, GLUL, CXCL12, SP1, GGTLC3, API5, LIPG, POU2F3, SELE, CFH, PPP3CA, RHO, LMO7, GP6, PER2, GFAP,
MYSM1, VAMP8, MFN2, CFB, CYP2C9, MT-CO2, PPARGC1B, KDM1A, GGT2P, CORT, BSG, F3, NME2, RUNX1, BDNF, VEGFC, ROMO1, TBC1D4, AMD1, GORAB, CHN2, GAD2, TXNRD2, AQP4, PDGFRB,
GFER, EP300, RBP3, ITGA4, MME, TNC, IGF1R, HCAR2, NRP1, HRAS, KIAA0825, NID1, SARDH, SERPING1, CPVL, PRRT2, ALOX15, GGTLC2, C5, C5AR1, B4GALT2, IL13, IGFBP3, NME1-NME2, HMOX1,
RPE65, MALAT1, COMP, LGALS1, PLXDC1, SNAP47, TMSB4X, CTSD, SDHB, APOA1, KMT2D, TM7SF2, ITGA2, SDS, UCHL3, RNASE3, CYP2C19, SERPINA3, COLEC12, PGF, RAF1, ADRB3, RNASE2, CD40

Gene list: DRIVEN FACTOR
